Organism: Homo sapiens
Source: Harmonizome dataset GO Biological Process Annotations 2025
Set type: biological process
Association: gene-biological process associations from curated gene annotations
Measurement: association by literature curation

Genes (97):
- ADAM17 (ADAM metallopeptidase domain 17)
- ADGRG3 (adhesion G protein-coupled receptor G3)
- AICDA (activation induced cytidine deaminase)
- AKAP17A (A-kinase anchoring protein 17A)
- AQP8 (aquaporin 8)
- BANK1 (B cell scaffold protein with ankyrin repeats 1)
- BCL2 (BCL2 apoptosis regulator)
- BLNK (B cell linker)
- BTK (Bruton tyrosine kinase)
- C3 (complement C3)
- CASP8 (caspase 8)
- CD22 (CD22 molecule)
- CD40 (CD40 molecule)
- CD40LG (CD40 ligand)
- CD70 (CD70 molecule)
- CD79A (CD79a molecule)
- CD79B (CD79b molecule)
- CD86 (CD86 molecule)
- CEBPG (CCAAT enhancer binding protein gamma)
- CHRNA4 (cholinergic receptor nicotinic alpha 4 subunit)
- CHRNB2 (cholinergic receptor nicotinic beta 2 subunit)
- CLCF1 (cardiotrophin like cytokine factor 1)
- CLSTN1 (calsyntenin 1)
- CR2 (complement C3d receptor 2)
- CTPS1 (CTP synthase 1)
- DCAF1 (DDB1 and CUL4 associated factor 1)
- DNAJB9 (DnaJ heat shock protein family (Hsp40) member B9)
- EPHB2 (EPH receptor B2)
- FCRL1 (Fc receptor like 1)
- FCRL5 (Fc receptor like 5)
- FLT3 (fms related receptor tyrosine kinase 3)
- FLT3LG (fms related receptor tyrosine kinase 3 ligand)
- FNIP1 (folliculin interacting protein 1)
- GPR183 (G protein-coupled receptor 183)
- GPS2 (G protein pathway suppressor 2)
- HDAC4 (histone deacetylase 4)
- HDAC5 (histone deacetylase 5)
- HDAC9 (histone deacetylase 9)
- HHEX (hematopoietically expressed homeobox)
- HSPD1 (heat shock protein family D (Hsp60) member 1)
- IFNA1 (interferon alpha 1)
- IFNA10 (interferon alpha 10)
- IFNA14 (interferon alpha 14)
- IFNA16 (interferon alpha 16)
- IFNA17 (interferon alpha 17)
- IFNA2 (interferon alpha 2)
- IFNA21 (interferon alpha 21)
- IFNA4 (interferon alpha 4)
- IFNA5 (interferon alpha 5)
- IFNA6 (interferon alpha 6)
- IFNA7 (interferon alpha 7)
- IFNA8 (interferon alpha 8)
- IFNB1 (interferon beta 1)
- IFNE (interferon epsilon)
- IFNK (interferon kappa)
- IFNW1 (interferon omega 1)
- IL10 (interleukin 10)
- IL11 (interleukin 11)
- IL4 (interleukin 4)
- ITGA4 (integrin subunit alpha 4)
- ITGB1 (integrin subunit beta 1)
- JAK3 (Janus kinase 3)
- KIT (KIT proto-oncogene, receptor tyrosine kinase)
- KLF6 (KLF transcription factor 6)
- LAX1 (lymphocyte transmembrane adaptor 1)
- LYL1 (LYL1 basic helix-loop-helix family member)
- MALT1 (MALT1 paracaspase)
- MEF2C (myocyte enhancer factor 2C)
- MS4A1 (membrane spanning 4-domains A1)
- MSH2 (mutS homolog 2)
- NFAM1 (NFAT activating protein with ITAM motif 1)
- NHEJ1 (non-homologous end joining factor 1)
- PAX5 (paired box 5)
- PCYT1A (phosphate cytidylyltransferase 1A, choline)
- PHB1 (prohibitin 1)
- PHB2 (prohibitin 2)
- PIK3R1 (phosphoinositide-3-kinase regulatory subunit 1)
- PIK3R2 (phosphoinositide-3-kinase regulatory subunit 2)
- PIK3R3 (phosphoinositide-3-kinase regulatory subunit 3)
- PLCG2 (phospholipase C gamma 2)
- PRKCB (protein kinase C beta)
- PTPN2 (protein tyrosine phosphatase non-receptor type 2)
- PTPRC (protein tyrosine phosphatase receptor type C)
- PTPRJ (protein tyrosine phosphatase receptor type J)
- RABL3 (RAB, member of RAS oncogene family like 3)
- RAG1 (recombination activating 1)
- RAG2 (recombination activating 2)
- RASGRP1 (RAS guanyl releasing protein 1)
- SLC25A5 (solute carrier family 25 member 5)
- SLC39A7 (solute carrier family 39 member 7)
- SLC7A8 (solute carrier family 7 member 8)
- TCF7L1 (transcription factor 7 like 1)
- TOP2B (DNA topoisomerase II beta)
- TPD52 (tumor protein D52)
- VCAM1 (vascular cell adhesion molecule 1)
- ZAP70 (zeta chain of T cell receptor associated protein kinase 70)
- ZBTB7A (zinc finger and BTB domain containing 7A)

Gene set: B cell activation
The change in morphology and behavior of a mature or immature B cell resulting from exposure to a mitogen, cytokine, chemokine, cellular ligand, or an antigen for which it is specific. (Gene Ontology, GO_0042113)
Link: http://amigo.geneontology.org/amigo/term/GO:0042113
